# ATR-ATRIP complex (GO:0070310)

Organism: Homo sapiens
Source: miEAA, GO Annotations indirect mature

microRNAs (5):
- hsa-miR-185-5p
- hsa-miR-218-5p
- hsa-miR-124-3p
- hsa-let-7f-5p
- hsa-miR-383-5p
